Organism: Canis lupus familiaris
Source: Gene Ontology annotations
Aspect: cellular component
Evidence codes: IEA electronic annotation

Genes annotated directly (1):
- SERPINA5 (serpin family A member 5): part of, IEA

GO term: protein C inhibitor-coagulation factor V complex
A heterodimeric protein complex that contains protein C inhibitor (SERPINA5) and coagulation factor V (F5); formation of the complex inhibits the serine protease activity of coagulation factor V.
Identifier: GO:0097181
Synonyms: PCI-coagulation factor V complex; plasma serine protease inhibitor-coagulation factor V complex; protein C inhibitor-F5 complex; serpin A5-coagulation factor V complex; SERPINA5-coagulation factor V complex
Parent terms: is a serine protease inhibitor complex
